GO term: clathrin binding
Species: Caenorhabditis elegans
Database: Gene Ontology annotations
Description: Binding to a clathrin heavy or light chain, the main components of the coat of coated vesicles and coated pits, and which also occurs in synaptic vesicles.
Identifier: GO:0030276
Parent terms: is a protein binding
Child terms with annotated genes: clathrin heavy chain binding (2); clathrin light chain binding (1)
Aspect: molecular function
Evidence codes: IBA biological aspect of ancestor; IEA electronic annotation; ISS sequence or structural similarity

Genes annotated directly (7):
- apb-1 (AP complex subunit beta): enables, IEA
- apg-1 (AP-1 complex subunit gamma): enables, ISS
- aps-2 (AP complex subunit sigma): enables, ISS PMID:10901169
- hipr-1 (Huntington interacting protein related 1): enables, IEA
- tag-138 (ENTH domain-containing protein): enables, IEA
- unc-11 (Phosphatidylinositol-binding clathrin assembly protein unc-11): enables, IEA; ISS PMID:10397769
- Y45G5AM.9 (Aftiphilin clathrin-binding box domain-containing protein;Clathrin_bdg domain-containing protein;Transcription factor): enables, IEA; IBA

Genes annotated directly: enables, IBA (4):
- rsd-3 (ENTH domain-containing protein)
- tmyb-1 (TOM1-like protein 2)
- dnj-25 (J domain-containing protein)
- epn-1 (ENTH domain-containing protein)

Further genes annotated to more specific terms (2):
chc-1, clic-1
